Organism: Mus musculus
Source: Gene Ontology annotations
Aspect: molecular function
Further genes annotated only to more specific terms: 1055
Evidence codes: IBA biological aspect of ancestor; IDA direct assay; IEA electronic annotation; IGI genetic interaction; IMP mutant phenotype; IPI physical interaction; ISA sequence alignment; ISO sequence orthology; ISS sequence or structural similarity; NAS non-traceable author statement; TAS traceable author statement

Genes annotated directly (125):
- Adipoq (adiponectin, C1Q and collagen domain containing): enables, IDA PMID:12087086; IDA PMID:12802337; IDA PMID:14522956
- Angpt1 (angiopoietin 1): enables, IPI with Tek (has input Tek) PMID:8980223
- Angptl1 (angiopoietin-like 1): enables, IPI with Tek (has input Tek) PMID:10051567; IBA
- Apln (apelin): enables, ISO PMID:9792798
- Artn (artemin): enables, IPI with Gfra3 (has input Gfra3) PMID:15204970
- Bbs1 (Bardet-Biedl syndrome 1): enables, IPI with Lepr (has input Lepr) PMID:19150989; IPI with Lepr PMID:19150989; IEA
- Bok (BCL2-related ovarian killer): enables, IPI with UniProtKB:P29995 PMID:23884412
- Btnl2 (butyrophilin-like 2): enables, IDA PMID:16751379; IBA
- C1ql1 (complement component 1, q subcomponent-like 1): enables, IPI with Adgrb3 (has input Adgrb3) PMID:25611509
- C1qtnf2 (C1q and tumor necrosis factor related protein 2): enables, IDA PMID:15231994
- Cadm1 (cell adhesion molecule 1): enables, IPI with Crtam PMID:15811952; IBA; IEA; ISO
- Calca (calcitonin/calcitonin-related polypeptide, alpha): enables, IDA PMID:7698182; TAS PMID:7955356; IDA (occurs in bone marrow) PMID:8278635; ISO
- Cd276 (CD276 antigen): enables, IDA PMID:12055244; IMP PMID:12925852; IDA PMID:16751379; IBA
- Cfl1 (cofilin 1, non-muscle): enables, IPI with Pirb (occurs in forebrain) PMID:24052308
- Cnpy3: enables, IPI with Tlr4 (has input Tlr4) PMID:16338228; IBA
- Cnpy4: enables, IPI with Tlr4 (has input Tlr4) PMID:16338228; IBA
- Crtam (cytotoxic and regulatory T cell molecule): enables, IPI with Cadm1 PMID:15811952; IBA; IEA; ISO; 1 more
- Dnajb11 (DnaJ heat shock protein family (Hsp40) member B11): enables, IPI with Prtg (has input Prtg) PMID:20335479
- Edn1 (endothelin 1): enables, IDA PMID:2542249; IDA (occurs in cerebellum granule cell layer) PMID:8680799
- Efnb2 (ephrin B2): enables, IPI with Ephb2 (has input Ephb2) PMID:11780069
- Ephb2: enables, IPI with Grin1 (has input Grin1) PMID:11754835
- Fga (fibrinogen alpha chain): contributes to, ISO | enables, IEA
- Fgb (fibrinogen beta chain): contributes to, IEA; ISO | enables, IEA
- Fgr (FGR proto-oncogene, Src family tyrosine kinase): enables, IBA; IEA
- Fn1 (fibronectin 1): enables, IDA PMID:34089617; IEA; ISO
- Fyn (Fyn proto-oncogene, Src family tyrosine kinase): enables, IBA; ISO; IEA
- Fzd8: enables, IPI with UniProtKB:O75581 PMID:11029007
- Gabrb3: enables, IMP (has input GABA-A receptor complex) PMID:12672542
- Galp (galanin-like peptide): enables, TAS PMID:11713207
- Gba1 (glucosylceramidase beta 1): enables, IPI with Scarb2 PMID:18022370; IPI with UniProtKB:Q14108 PMID:18022370; IEA
- Gja1 (gap junction protein, alpha 1): enables, IPI with P2rx7 (occurs in macrophage; has input P2rx7) PMID:15331634; IPI with P2rx7 (occurs in peritoneal macrophage; has input P2rx7) PMID:15331634
- Gpr39: enables, IDA PMID:38306424
- Grin1: enables, IPI with Ephb2 (has input Ephb2) PMID:11754835; ISO; IEA
- Gsk3a (glycogen synthase kinase 3 alpha): enables, IPI with Nr3c1 PMID:20371704; IEA; ISO
- Hilpda (hypoxia inducible lipid droplet associated): enables, ISS; IBA; IEA; ISO
- Hrg (histidine-rich glycoprotein): enables, ISS (occurs in cell surface; has input heparan sulfate; occurs in endothelial cell); ISO
- Icosl (icos ligand): enables, TAS PMID:11429535; IBA
- Ifnl3 (interferon lambda 3): enables, ISO; ISA PMID:12483210
- Il17b (interleukin 17B): enables, ISO PMID:10749887
- Il17ra: enables, IPI with Il17rc PMID:20554964
- Il17rc: enables, IPI with Il17ra PMID:20554964
- Il1rapl1: enables, IPI with Ptprd PMID:21940441
- Il27 (interleukin 27): enables, IDA PMID:12121660
- Inhba (inhibin beta-A): enables, IPI with Acvr1 (has input Acvr1) PMID:1646080; IPI with Acvr1b (has input Acvr1b) PMID:1646080; IPI with Acvr1 (has input Acvr1) PMID:7577669; IPI with Acvr1b (has input Acvr1b) PMID:7577669
- Izumo1 (izumo sperm-egg fusion 1): enables, IPI with Izumo1r PMID:24739963; IEA; ISO
- Izumo1r: enables, IPI with Izumo1 PMID:27416963
- Lbp (lipopolysaccharide binding protein): enables, IDA PMID:9338787
- Ldlrap1: enables, ISO PMID:12221107
- Lgals9 (lectin, galactose binding, soluble 9): enables, IPI with Cd44 (occurs in induced T-regulatory cell; has input Tgfb1) PMID:25065622
- Lrig2 (leucine-rich repeats and immunoglobulin-like domains 2): enables, IPI with Neo1 (occurs in neuron; occurs in brain; has input Neo1) PMID:26651291
- Lrp1 (low density lipoprotein receptor-related protein 1): enables, IPI with Tgfbr1 (occurs in smooth muscle cell of the pulmonary artery) PMID:31023188
- Lrrc4b (leucine rich repeat containing 4B): enables, IPI with Ptprd PMID:21940441
- Map7 (microtubule-associated protein 7): enables, IPI with Trpv4 PMID:14517216
- Mchr1: enables, IPI with Sstr3 (occurs in neuron; occurs in hippocampus CA1; has input Sstr3) PMID:23029470
- Mstn (myostatin): enables, IPI with Acvr2a (has input Acvr2a) PMID:11459935; IPI with Acvr2b (has input Acvr2b) PMID:11459935; IEA; ISO
- Ncoa2: enables, IDA PMID:8643509
- Nol3 (nucleolar protein 3 (apoptosis repressor with CARD domain)): enables, IPI with Fas PMID:15383280
- Nppc (natriuretic peptide type C): enables, IDA PMID:14514678; IEA; ISO
- Nrg1 (neuregulin 1): enables, IEA; IBA; ISO
- Nrg2 (neuregulin 2): enables, IEA; IBA
- Nrg3 (neuregulin 3): enables, IEA; IBA
- Nrip1: enables, IPI with Nr2c1 PMID:9774688; IEA
- Nsg1 (neuron specific gene family member 1): enables, IBA; ISO; IEA
- Ntn3 (netrin 3): enables, IDA PMID:10366627; IPI with Neo1 (has input Neo1) PMID:15520228
- Nxph1 (neurexophilin 1): enables, IDA PMID:9856994; IBA
- Nxph2 (neurexophilin 2): enables, TAS PMID:9856994; IBA
- Nxph3 (neurexophilin 3): enables, IDA PMID:9856994; IBA
- Nxph4 (neurexophilin 4): enables, TAS PMID:9856994; IBA
- Ostn (osteocrin): enables, IDA (has input Npr3) PMID:17951249; IBA
- Pdgfrb: enables, IPI with Pdgfrb PMID:16456542; IEA; ISO
- Pick1 (protein interacting with C kinase 1): enables, IPI with UniProtKB:P54759 PMID:9883737; IPI with Ephb2 PMID:9883737
- Pkd2: enables, IPI with Ryr2 (occurs in heart; has input Ryr2) PMID:17404231; IBA; IEA; ISO
- Pla2g1b (phospholipase A2, group IB, pancreas): enables, IDA PMID:10066760; IBA; ISO; IEA
- Pla2g5 (phospholipase A2, group V): enables, IPI with Pla2r1 PMID:11830583
- Pmch (pro-melanin-concentrating hormone): enables, NAS PMID:11867747
- Prdx5 (peroxiredoxin 5): enables, ISO; ISS PMID:10514471
- Prl8a6 (prolactin family 8, subfamily a, member 6): enables, ISA PMID:9832456
- Psmc5 (protease (prosome, macropain) 26S subunit, ATPase 5): enables, IPI with Rxra PMID:8598193
- Pspn (persephin): enables, TAS PMID:11356147; IEA
- Pth2 (parathyroid hormone 2): enables, TAS PMID:11818570
- Ptprc: enables, IPI with Cd22 PMID:12115612
- Ptprd: enables, IPI with UniProtKB:P59823 PMID:21940441
- Rarres2: enables, IEA; IBA; ISO
- Rgma (repulsive guidance molecule family member A): enables, IPI with Neo1 (has input Neo1) PMID:26651291
- Rln1 (relaxin 1): enables, IDA (occurs in brain white matter) PMID:8216305
- Rspo1 (R-spondin 1): enables, IPI with UniProtKB:Q14114 PMID:16543246; IBA; IEA; ISO
- Rspo3 (R-spondin 3): enables, IPI with UniProtKB:O75581 PMID:16543246; IEA; ISO
- Sema3g (sema domain, immunoglobulin domain (Ig), short basic domain, secreted, (semaphorin) 3G): enables, IPI with Nrp2 PMID:16098142
- Sema4d (sema domain, immunoglobulin domain (Ig), transmembrane domain (TM) and short cytoplasmic domain, (semaphorin) 4D): enables, IPI with Plxnb2 (has input Plxnb2) PMID:15330859; IPI with Plxnb1 (has input Plxnb1) PMID:15330859; IEA; ISO
- Serpine2 (serine (or cysteine) peptidase inhibitor, clade E, member 2): enables, IGI with Lrp1 (has input Lrp1) PMID:17409116; IEA; ISO
- Skint2 (selection and upkeep of intraepithelial T cells 2): enables, IDA PMID:17339463; IBA
- Slit1 (slit guidance ligand 1): enables, TAS PMID:12954717; IEA
- Slit2 (slit guidance ligand 2): enables, TAS PMID:12954717; IEA
- Slit3 (slit guidance ligand 3): enables, TAS PMID:12954717; IEA
- Src (src proto-oncogene, non-receptor tyrosine kinase): enables, IBA; ISO; IEA
- Srpx2 (sushi-repeat-containing protein, X-linked 2): enables, IPI with Plaur PMID:19667118; IBA; IEA; ISO
- Sstr3: enables, IPI with Mchr1 (occurs in neuron; occurs in hippocampus CA1; has input Mchr1) PMID:23029470
- Strap: enables, IDA PMID:9856985
- Stx1b (syntaxin 1B): enables, IPI with Itpr1 (occurs in brain) PMID:21424589; IPI with Itpr3 (occurs in brain) PMID:21424589; IPI with Itpr2 (occurs in brain) PMID:21424589; ISO
- Tac4 (tachykinin 4): enables, IDA PMID:11062498
- Tenm2 (teneurin transmembrane protein 2): enables, ISS; IBA; ISO
- Tgfbr1: enables, IPI with Cd44 (occurs in induced T-regulatory cell; has input Tgfb1) PMID:25065622; IPI with Lrp1 (occurs in smooth muscle cell of the pulmonary artery) PMID:31023188
- Tigit (T cell immunoreceptor with Ig and ITIM domains): enables, IPI with Pvr PMID:21416464; IEA; ISO; IBA
- Tnfsf9 (tumor necrosis factor (ligand) superfamily, member 9): enables, IPI with Tnfrsf9 (has input Tnfrsf9) PMID:8405064
- Traf3ip2 (TRAF3 interacting protein 2): enables, IPI with Il17rc PMID:20554964
- Tspan9 (tetraspanin 9): enables, IEA; ISO (has input Gp6) PMID:28032533
- Tyrobp (TYRO protein tyrosine kinase binding protein): enables, IPI with Trem2 PMID:16715077; IPI with Trem2 (occurs in microglial cell) PMID:29518356; IBA; IEA; 1 more
- Ubqln1 (ubiquilin 1): enables, NAS PMID:10549293
- Vegfa (vascular endothelial growth factor A): enables, IDA PMID:17626017
- Vtcn1 (V-set domain containing T cell activation inhibitor 1): enables, IGI with Btla PMID:15585831; IDA PMID:16751379; IBA
- Wnt1 (WNT family member 1): enables, IPI with UniProtKB:O75581 PMID:11029007; TAS PMID:9889131; IEA
- Wnt10a (WNT family member 10A): enables, TAS PMID:9889131; IEA
- Wnt10b (WNT family member 10B): enables, TAS PMID:9889131; IEA
- Wnt11 (WNT family member 11): enables, TAS PMID:9889131; IEA
- Wnt2b (wingless-type MMTV integration siteWNT): enables, TAS PMID:9889131; IEA
- Wnt3 (WNT family member 3): enables, TAS PMID:9889131; IEA
- Wnt3a (WNT family member 3A): enables, TAS PMID:9889131; IEA; ISO
- Wnt4 (WNT family member 4): enables, TAS PMID:9889131; IEA
- Wnt5a (WNT family member 5A): enables, IPI with Ryk (has input Ryk) PMID:16723543; IPI with Fzd8 PMID:20093360; TAS PMID:9889131; IEA
- Wnt5b (WNT family member 5B): enables, IPI with Fzd8 PMID:20093360; TAS PMID:9889131; IEA; ISO
- Wnt6 (WNT family member 6): enables, TAS PMID:9889131; IEA
- Wnt7a (WNT family member 7A): enables, TAS PMID:9889131; IEA; ISO
- Wnt8b (WNT family member 8B): enables, TAS PMID:9889131; IEA
- Wnt9b (WNT family member 9B): enables, IPI with Fzd8 PMID:20093360; TAS PMID:9889131; IEA
- Zdhhc17 (zinc finger, DHHC domain containing 17): enables, IPI with Ntrk1 PMID:26232532

Genes annotated directly: enables, ISO (88):
Adcy6, Amacr, Amh, Ang2, Ang3, Ang4, Ang5, Ang6, Arrb1, Axin1, Capn3, Cd86, Cripto, Ctnnd1, Cxadr, Dlg4, Drd1, Eda, Egfr, Epb41l1, Erbin, Fgfr1, Gip, Gnao1, Gphn,
Grin2a, Grin2b, Grip1, H2-M10.2, H2-M10.4, H2-M3, H2-Q1, H2-Q2, H2-Q4, Hamp, Hamp2, Homer1, Hspa1a, Hspa1b, Htr1a, Htt, Idua, Ifnl2, Ift54, Il6, Itgb1, Itgb5, Itgb8, Kcnj10, Kng1,
Kng2, Lilra6, Lrp6, Mecr, Mpp4, Myo1c, Nefm, Nppb, Nrxn1, Nucleolin, P2rx4, P2rx7, Pdgfb, Pebp1, Pfn1, Pgr, Pik3r1, Pira12, Pira13, Pira2, Pirb, Pou2f1, Prkca, Prkce, Prtn3,
Ptpn1, Rchy1, Ren2, Serpine1, Six3, Stat3, Syne1, Tg, Tns2, Trak2, Trpc1, Ufd1, Vip

Genes annotated directly: enables, IEA; ISO (59):
A2m Abca1 Abca12 Adcyap1 Amn Apoa1 Apoa2 Arpp19 Arrb2 Bag6 Cav1 Cd160 Cd2 Cdh5 Clu Cntfr Csnk2b Ctnnb1 Erbb2 F2 F2r Fgg Fkbp1b Fzd1 Gipc1
Hcst Hfe Hjv Hnf4a Iapp Inha Jak2 Leprot Lgi1 Lif Lpl Mbl2 Msn Nck1 Panx1 Park7 Pecr Pex14 Plat Plaur Pomc Ptpa Rab8b Rara Rasa1
Ripk2 Rnd1 Rspo2 Scp2 Scyl2 Smarcd3 Syk Tlr4 Tlr6

Genes annotated directly: enables, IBA (59):
- Angptl2 (angiopoietin-like 2)
- Angptl6 (angiopoietin-like 6)
- Bex1 (brain expressed X-linked 1)
- Bex2 (brain expressed X-linked 2)
- Bex3 (brain expressed X-linked 3)
- Blk (Blk proto-oncogene, Src family tyrosine kinase)
- Btn1a1 (butyrophilin, subfamily 1, member A1)
- Btn2a2 (butyrophilin, subfamily 2, member A2)
- Btnl1 (butyrophilin-like 1)
- Btnl10 (butyrophilin-like 10)
- Btnl12 (butyrophilin-like 12)
- Btnl4 (butyrophilin-like 4)
- Btnl6 (butyrophilin-like 6)
- Btnl9 (butyrophilin-like 9)
- Cask (calcium/calmodulin dependent serine protein kinase)
- Egfl7 (EGF-like domain 7)
- Egfl8 (EGF-like domain 8)
- Ermap (erythroblast membrane-associated protein)
- Fcna (ficolin A)
- Fcnb (ficolin B)
- Frk (fyn-related kinase)
- H2-M1 (histocompatibility 2, M region locus 1)
- H2-M11 (histocompatibility 2, M region locus 11)
- H2-M9 (histocompatibility 2, M region locus 9)
- H2-Q9 (histocompatibility 2, Q region locus 9)
- H2-T24 (histocompatibility 2, T region locus 24)
- H2-T3 (histocompatibility 2, T region locus 3)
- H2-T5 (histocompatibility 2, T region locus 5)
- Hck (Hck proto-oncogene, Src family tyrosine kinase)
- Hgf (hepatocyte growth factor)
- Ilk (integrin linked kinase)
- Lck (lck proto-oncogene, Src family tyrosine kinase)
- Mog (myelin oligodendrocyte glycoprotein)
- Mpp1 (membrane protein, palmitoylated)
- Nherf4 (NHERF family PDZ scaffold protein 4)
- Pdzk1 (PDZ domain containing 1)
- Pik3ap1 (phosphoinositide-3-kinase adaptor protein 1)
- Pik3ip1 (phosphoinositide-3-kinase interacting protein 1)
- Pla2g2c (phospholipase A2, group IIC)
- Ptk6 (PTK6 protein tyrosine kinase 6)
- Rspo4 (R-spondin 4)
- Sct (secretin)
- Skint1 (selection and upkeep of intraepithelial T cells 1)
- Skint10 (selection and upkeep of intraepithelial T cells 10)
- Skint11 (selection and upkeep of intraepithelial T cells 11)
- Skint3 (selection and upkeep of intraepithelial T cells 3)
- Skint4 (selection and upkeep of intraepithelial T cells 4)
- Skint5 (selection and upkeep of intraepithelial T cells 5)
- Skint6 (selection and upkeep of intraepithelial T cells 6)
- Skint7 (selection and upkeep of intraepithelial T cells 7)
- Skint8 (selection and upkeep of intraepithelial T cells 8)
- Skint9 (selection and upkeep of intraepithelial T cells 9)
- Srms (src-related kinase lacking C-terminal regulatory tyrosine and N-terminal myristylation sites)
- Tenm1 (teneurin transmembrane protein 1)
- Tenm3 (teneurin transmembrane protein 3)
- Tenm4 (teneurin transmembrane protein 4)
- Thpo (thrombopoietin)
- Wif1 (Wnt inhibitory factor 1)
- Yes1 (YES proto-oncogene 1, Src family tyrosine kinase)

Genes annotated directly: enables, ISS; ISO (4):
- Ang (angiogenin, ribonuclease, RNase A family, 5)
- Gla (galactosidase, alpha)
- Mtss1 (MTSS I-BAR domain containing 1)
- Pdpn (podoplanin)

Genes annotated directly: enables, ISO; IEA (25):
- Smarcd1 (SWI/SNF related BAF chromatin remodeling complex subunit D1)
- Reg1 (regenerating islet-derived 1)
- F7 (coagulation factor VII)
- Dvl3 (dishevelled segment polarity protein 3)
- Glmn (glomulin, FKBP associated protein)
- Ano1 (anoctamin 1, calcium activated chloride channel)
- Spon2 (spondin 2, extracellular matrix protein)
- Itga1 (integrin alpha 1)
- Slc39a1 (solute carrier family 39 (zinc transporter), member 1)
- S100b (S100 protein, beta polypeptide, neural)
- Apoe (apolipoprotein E)
- Lep (leptin)
- Itgav (integrin alpha V)
- Nppa (natriuretic peptide type A)
- Ren1 (renin 1 structural)
- Slc6a3 (solute carrier family 6 (neurotransmitter transporter, dopamine), member 3)
- Mag (myelin-associated glycoprotein)
- Ensa (endosulfine alpha)
- Drd2
- Wipi1 (WD repeat domain, phosphoinositide interacting 1)
- Kcna5 (potassium voltage-gated channel, shaker-related subfamily, member 5)
- Hspa8 (heat shock protein family A (Hsp70) member 8)
- Gdf5 (growth differentiation factor 5)
- Myd88 (myeloid differentiation primary response gene 88)
- Ar

Genes annotated directly: enables, IEA (31):
- a (nonagouti)
- Agrp (agouti related neuropeptide)
- Bdnf (brain derived neurotrophic factor)
- Cd22 (CD22 antigen)
- Dnaja3 (DnaJ heat shock protein family (Hsp40) member A3)
- Flt3l (FMS-like tyrosine kinase 3 ligand)
- Gdf11 (growth differentiation factor 11)
- Il20 (interleukin 20)
- Itga5
- Itprid1 (ITPR interacting domain containing 1)
- Itprid2 (ITPR interacting domain containing 2)
- Lama1 (laminin, alpha 1)
- Lama2 (laminin, alpha 2)
- Lama3 (laminin, alpha 3)
- Lama4 (laminin, alpha 4)
- Lama5 (laminin, alpha 5)
- Map3k7 (mitogen-activated protein kinase kinase kinase 7)
- Ngf (nerve growth factor)
- Notch4 (notch 4)
- Npff (neuropeptide FF-amide peptide precursor)
- Ntf3 (neurotrophin 3)
- Ntf5 (neurotrophin 5)
- Tespa1 (thymocyte expressed, positive selection associated 1)
- Tnfsf10 (tumor necrosis factor (ligand) superfamily, member 10)
- Tnfsf18 (tumor necrosis factor (ligand) superfamily, member 18)
- Trdn (triadin)
- Wnt16 (WNT family member 16)
- Wnt2 (WNT family member 2)
- Wnt7b (WNT family member 7B)
- Wnt8a (WNT family member 8A)
- Wnt9a (WNT family member 9A)

Genes annotated directly: enables, IBA; ISO (19):
App, Caprin2, Cd4, H2-D1, H2-K1, H2-L, H2-M10.1, H2-M2, H2-Q10, H2-Q6, H2-Q7, H2-Q8, H2-T23, Hap1, Igfl3, Lyn, Nherf2, Npvf, Plg

Genes annotated directly: enables, IBA; IEA; ISO (4):
- Gusb (glucuronidase, beta)
- Ankrd13c (ankyrin repeat domain 13c)
- Bank1 (B cell scaffold protein with ankyrin repeats 1)
- Nherf1 (NHERF family PDZ scaffold protein 1)

Genes annotated directly: enables, ISS; IEA; ISO (7):
Clcf1, Ddx54, Dmtn, Dpp4, Gas6, Tgfb2, Tnfsf14

GO term: signaling receptor binding
Binding to one or more specific sites on a receptor molecule, a macromolecule that undergoes combination with a hormone, neurotransmitter, drug or intracellular messenger to initiate a change in cell function.
Identifier: GO:0005102
Parent terms: is a protein binding
Child terms with annotated genes: G protein-coupled receptor binding (323); Notch binding (25); patched binding (7); receptor tyrosine kinase-like orphan receptor binding (1); sevenless binding (1); Toll binding (1); scavenger receptor binding (5); cytokine receptor binding (315); insulin receptor binding (27); insulin-like growth factor receptor binding (17); ErbB-2 class receptor binding (3); integrin binding (148); sulfonylurea receptor binding (3); aryl hydrocarbon receptor binding (9); benzodiazepine receptor binding (3); semaphorin receptor binding (23); receptor tyrosine kinase binding (85); acetylcholine receptor binding (23); receptor serine/threonine kinase binding (32); apolipoprotein receptor binding (7); immunoglobulin receptor binding (23); glutamate receptor binding (80); Toll-like receptor binding (12); neuropilin binding (17); RIG-I binding (3); neurexin family protein binding (17); MHC protein binding (39); T cell receptor binding (23); CD4 receptor binding (12); CD8 receptor binding (14); peroxisome proliferator activated receptor binding (21); ErbB-3 class receptor binding (6); natural killer cell lectin-like receptor binding (27); ephrin receptor binding (32); Roundabout binding (9); RAGE receptor binding (11); GABA receptor binding (18); hormone receptor binding (30); lipoprotein particle receptor binding (32); growth factor receptor binding (155); receptor-receptor interaction (5); neuroligin family protein binding (5); transferrin receptor binding (12); leptin receptor binding (4); ErbB-4 class receptor binding (2); netrin receptor binding (2)
